SAP30 (Sin3A associated protein 30) (part 6 of 6)
Homo sapiens, GTRD 20.06

Method: at least one ChIP-seq meta-cluster of the factor in the promoter, -1000 to +100 bp from the transcription start site

Bound genes, continued:
SMAD5-AS1, SMAD6, SMAD7, SMAGP, SMAP1, SMAP2, SMARCA1, SMARCA2, SMARCA4, SMARCA5, SMARCAD1, SMARCAD1-DT, SMARCAL1, SMARCC1, SMARCC2, SMARCD1, SMARCD2, SMARCD3, SMARCE1, SMBD1P, SMC1A, SMC1B, SMC2, SMC3, SMC4,
SMC6, SMCHD1, SMCO4, SMCP, SMCR8, SMDT1, SMG1, SMG1P1, SMG1P3, SMG1P5, SMG5, SMG6, SMG7, SMG7-AS1, SMG8, SMG9, SMIM1, SMIM10, SMIM10L1, SMIM10L2B, SMIM12, SMIM13, SMIM15, SMIM19, SMIM2-AS1,
SMIM20, SMIM24, SMIM29-AS1, SMIM30, SMIM43, SMIM5, SMIM7, SMIM9, SMKR1, SMNDC1, SMOX, SMPD2, SMPD3, SMPD4, SMPD4BP, SMPD4P2, SMPDL3A, SMPDL3B, SMTN, SMTNL1, SMUG1, SMURF1, SMURF2, SMYD2, SMYD3,
SMYD4, SMYD5, SNAI1, SNAI2, SNAI3, SNAI3-AS1, SNAP23, SNAP25, SNAP25-AS1, SNAP29, SNAP47, SNAP91, SNAPC1, SNAPC2, SNAPC3, SNAPC4, SNAPC5, SNCA, SNCAIP, SNCB, SND1, SNED1, SNF8, SNHG1, SNHG10,
SNHG11, SNHG12, SNHG15, SNHG16, SNHG17, SNHG19, SNHG20, SNHG21, SNHG25, SNHG28, SNHG29, SNHG3, SNHG31, SNHG32, SNHG33, SNHG4, SNHG5, SNHG7, SNHG8, SNIP1, SNORA13, SNORA14B, SNORA16A, SNORA17A, SNORA17B,
SNORA21, SNORA24, SNORA24B, SNORA26, SNORA31B, SNORA3A, SNORA44, SNORA48, SNORA50C, SNORA51, SNORA57, SNORA64, SNORA71D, SNORA71E, SNORA73A, SNORA74B, SNORA74D, SNORA78, SNORA7A, SNORA80B, SNORA84, SNORA9, SNORD101, SNORD104, SNORD110,
SNORD114-10, SNORD114-22, SNORD114-27, SNORD116-4, SNORD12C, SNORD13, SNORD15A, SNORD1A, SNORD1C, SNORD2, SNORD24, SNORD25, SNORD26, SNORD27, SNORD28, SNORD35B, SNORD42B, SNORD43, SNORD45A, SNORD45C, SNORD46, SNORD48, SNORD49A, SNORD50B, SNORD52,
SNORD54, SNORD55, SNORD58A, SNORD58B, SNORD59A, SNORD60, SNORD61, SNORD84, SNORD95, SNPH, SNRK, SNRNP200, SNRNP25, SNRNP40, SNRNP70, SNRPA, SNRPA1, SNRPA1-DT, SNRPB, SNRPB2, SNRPC, SNRPD1, SNRPD2, SNRPD3, SNRPE,
SNRPF, SNRPF-DT, SNRPG, SNRPGP19, SNRPN, SNTA1, SNTB2, SNTG1, SNTG2, SNU13, SNUPN, SNX1, SNX10-AS1, SNX11, SNX12, SNX13, SNX14, SNX15, SNX16, SNX17, SNX18, SNX19, SNX21, SNX22, SNX25,
SNX27, SNX29, SNX3, SNX30, SNX30-DT, SNX32, SNX33, SNX4, SNX5, SNX6, SNX7, SNX8, SNX9, SOAT1, SOCS1, SOCS2, SOCS3, SOCS4, SOCS5, SOCS6, SOCS7, SOD1, SOD2, SON, SORBS2,
SORBS2-AS1, SORBS3, SORD, SORT1, SOS1, SOS2, SOWAHB, SOWAHC, SOX10, SOX12, SOX13, SOX14, SOX15, SOX18, SOX2, SOX2-OT, SOX21, SOX21-AS1, SOX3, SOX5, SOX6, SOX9-AS1, SP1, SP100, SP110,
SP140L, SP2, SP3, SP4, SP6, SP7, SP8, SPA17, SPACA5, SPACA6, SPACA9, SPAG1, SPAG16, SPAG17, SPAG4, SPAG7, SPAG8, SPAG9, SPAST, SPATA1, SPATA17, SPATA18, SPATA2, SPATA20, SPATA21,
SPATA2L, SPATA33, SPATA4, SPATA6, SPATA7, SPATC1L, SPATS2, SPATS2L, SPC24, SPC25, SPCS1, SPCS2, SPCS3, SPCS3-AS1, SPDEF, SPDL1, SPECC1, SPECC1-DT, SPEF1, SPEF2, SPEG, SPEM1, SPEN, SPEN-AS1, SPG11,
SPG21, SPHK1, SPHK2, SPI1, SPICE1, SPICP4, SPIDR, SPIN1, SPIN2B, SPIN4, SPINDOC, SPINK9, SPINT1, SPINT1-AS1, SPINT2, SPIRE1, SPIRE2, SPMAP2L, SPMIP10, SPMIP4, SPMIP8, SPNS1, SPOCD1, SPOCK2, SPOCK3,
SPON2, SPOP, SPOPL, SPOUT1, SPP2, SPPL2A, SPPL2B, SPPL3, SPR, SPRED1, SPRED2, SPRED3, SPRING1, SPRTN, SPRY1, SPRY2, SPRY3, SPRY4, SPRYD3, SPRYD4, SPRYD7, SPSB1, SPSB3, SPSB4, SPTAN1,
SPTB, SPTBN1, SPTBN2, SPTBN4, SPTLC1, SPTSSB, SPTY2D1, SPX, SQLE, SQLE-DT, SQSTM1, SRA1, SRC, SRCAP, SRCAP-AS1, SRCIN1, SRD5A1, SRD5A3-AS1, SREBF1, SREBF2, SREK1, SREK1IP1, SRF, SRFBP1, SRGAP1,
SRGAP2, SRGAP2C, SRGAP3, SRGN, SRM, SRP14, SRP14-DT, SRP19, SRP54, SRP68, SRP72, SRP9, SRPK1, SRPK2, SRPRA, SRPRB, SRR, SRRD, SRRM1, SRRM2, SRRM2-AS1, SRRM3, SRRM5, SRRT, SRSF1,
SRSF10, SRSF11, SRSF2, SRSF3, SRSF4, SRSF5, SRSF6, SRSF7, SS18, SS18L1, SS18L2, SSB, SSBP1, SSBP2, SSBP3, SSC4D, SSNA1, SSPN, SSPOP, SSR1, SSR2, SSR3, SSR4, SSR4P1, SSTR2,
SSTR3, SSU72, SSU72-AS1, SSX2IP, ST13, ST18, ST20, ST20-MTHFS, ST3GAL1, ST3GAL2, ST3GAL3, ST3GAL4, ST3GAL5, ST3GAL6, ST6GAL1, ST6GAL2, ST6GALNAC2, ST6GALNAC6, ST7-OT4, ST7L, ST8SIA1, ST8SIA2, ST8SIA4, ST8SIA5, ST8SIA5-DT,
ST8SIA6, STAB1, STAG2, STAG3, STAG3L3, STAG3L4, STAG3L5P, STAM, STAM-DT, STAMBP, STAMBPL1, STAP2, STARD10, STARD13, STARD13-AS, STARD3, STARD4, STARD5, STARD6, STARD7, STARD9, STAT1, STAT2, STAT3, STAT4,
STAT4-AS1, STAT5A, STAT5B, STAT6, STAU2, STC1, STC2, STEAP1, STEAP2, STEAP2-AS1, STEEP1, STIL, STIM1, STIM1-AS1, STIM2, STIP1, STK11, STK16, STK17B, STK24, STK25, STK26, STK3, STK32B, STK32C,
STK33, STK35, STK36, STK38L, STK39, STK4, STK4-DT, STK40, STKLD1, STMN1, STMN3, STMP1, STN1, STOM, STOML1, STOML2, STON2, STOX1, STPG1, STPG4, STRA6, STRADA, STRADB, STRAP, STRIP1,
STRIP2, STRN, STRN3, STRN4, STT3A, STT3A-AS1, STT3B, STUB1, STUB1-DT, STUM, STX10, STX11, STX16, STX16-NPEPL1, STX17, STX18, STX18-AS1, STX1A, STX1B, STX2, STX3, STX4, STX5, STX5-DT, STX6,
STX7, STX8, STXBP1, STXBP3, STXBP4, STXBP5, STXBP5-AS1, STXBP5L, STXBP6, STYK1, STYX, STYXL1, SUB1, SUCLA2-AS1, SUCLG1, SUCO, SUFU, SUGCT, SUGP1, SUGP2, SUGT1, SUGT1-DT, SUGT1P1, SUGT1P4-STRA6LP, SUGT1P4-STRA6LP-CCDC180,
SULF2, SULT6B1, SUMF2, SUMO1, SUMO2, SUN1, SUN2, SUN3, SUOX, SUPT20H, SUPT3H, SUPT4H1, SUPT5H, SUPT6H, SUPT7L, SUPV3L1, SURF1, SURF2, SURF4, SURF6, SUSD1, SUSD4, SUSD6, SUV39H1, SUV39H2,
SV2B, SVEP1, SVIL, SVIL-AS1, SVIP, SVOP, SVOPL, SWAP70, SWI5, SWSAP1, SWT1, SYBU, SYCE1L, SYCE2, SYCE3, SYCP2L, SYDE1, SYDE2, SYF2, SYK, SYMPK, SYN1, SYN2, SYN3, SYNC,
SYNCRIP, SYNDIG1, SYNE1, SYNE2, SYNE3-AS1, SYNE4, SYNGAP1, SYNGR2, SYNGR3, SYNGR4, SYNJ1, SYNJ2, SYNPO2, SYNPR, SYNRG, SYP, SYPL1, SYS1-DBNDD2, SYT1, SYT12, SYT14, SYT16, SYT3, SYT4, SYT5,
SYT6, SYTL1, SYTL2, SYVN1, SZRD1, SZT2, TAB1, TAB2, TACC1, TACC3, TACO1, TACR1, TADA1, TADA2A, TADA2B, TADA3, TAF1, TAF10, TAF11, TAF12, TAF13, TAF15, TAF1A, TAF1A-AS1, TAF1C,
TAF1D, TAF2, TAF5, TAF5L, TAF6, TAF6L, TAF7, TAF8, TAF9, TAFA2, TAFAZZIN, TAGAP-AS1, TAGLN, TAGLN2, TAL1, TALDO1, TAMM41, TANC1, TANGO2, TANGO6, TANK, TAOK1, TAOK2, TAP1, TAP2,
TAPBP, TAPBPL, TAPT1, TAPT1-AS1, TARBP1, TARBP2, TARDBP, TARID, TARS1, TARS2, TAS1R1, TAS2R12P, TAS2R3, TAS2R38, TASOR2, TASP1, TAT-AS1, TATDN1, TATDN3, TAX1BP1-AS1, TAX1BP3, TBC1D1, TBC1D10A, TBC1D10B, TBC1D13,
TBC1D14, TBC1D15, TBC1D16, TBC1D17, TBC1D19, TBC1D2, TBC1D20, TBC1D22A, TBC1D23, TBC1D24, TBC1D25, TBC1D30, TBC1D31, TBC1D32, TBC1D4, TBC1D5, TBC1D9, TBC1D9B, TBCA, TBCB, TBCC, TBCCD1, TBCD, TBCEL, TBCK,
TBK1, TBKBP1, TBL1X, TBL1XR1, TBL1Y, TBL2, TBL3, TBP, TBPL1, TBR1, TBX1, TBX18, TBX20, TBX22, TBX3, TBX4, TBX6, TBXA2R, TBXAS1, TCAF1, TCAM1P, TCEA1, TCEA2, TCEAL1, TCEAL3,
TCEAL4, TCEAL9, TCEANC2, TCF12, TCF15, TCF19, TCF21, TCF25, TCF3, TCF4, TCF7, TCF7L2, TCFL5, TCHP, TCIRG1, TCN2, TCP1, TCP11L1, TCP11L2, TCTA, TCTN1, TCTN2, TDG, TDH, TDH-AS1,
TDP1, TDP2, TDRD3, TDRKH, TDRKH-AS1, TEAD2, TEAD3, TEAD4, TEC, TECPR1, TECPR2, TECR, TEDC1, TEDC2, TEF, TEFM, TEK, TEKT1, TEKT2, TEKT3, TEKTL1, TELO2, TEN1, TEN1-CDK3, TENM2,
TENM3, TENT2, TENT4A, TENT5A, TENT5B, TENT5C, TENT5C-DT, TENT5D, TEP1, TEPSIN, TERF1, TERF2, TESK1, TESMIN, TET1, TET2, TET3, TEX10, TEX14, TEX14BP, TEX2, TEX22, TEX26, TEX26-AS1, TEX261,
TEX264, TEX38, TEX9, TFAM, TFAP2A, TFAP2C, TFAP4, TFB1M, TFB2M, TFCP2, TFDP1, TFDP2, TFE3, TFIP11, TFIP11-DT, TFPI, TFPI2, TFPT, TFR2, TFRC, TGFB2, TGFB3, TGFBR1, TGFBR2, TGFBR3,
TGIF1, TGIF2, TGIF2-RAB5IF, TGM4, TGOLN2, TGS1, THADA, THAP1, THAP10, THAP11, THAP12, THAP2, THAP4, THAP6, THAP7, THAP7-AS1, THAP8, THAP9, THAP9-AS1, THBD, THBS1, THBS2, THBS3, THBS3-AS1, THBS4,
THEM4, THEM6, THG1L, THNSL1, THNSL2, THOC1, THOC2, THOC3, THOC5, THOC6, THOC7, THOP1, THRA, THRAP3, THSD4, THSD7A, THSD7B, THTPA, THUMPD1, THUMPD3, THUMPD3-AS1, THY1, THYN1, TIA1, TIAL1,
TIAM1, TIAM1-AS1, TIAM2, TICAM1, TICRR, TIGAR, TIGD1, TIGD2, TIGD3, TIGD4, TIGD5, TIGD6, TIGD7, TIGIT, TIMELESS, TIMM10, TIMM10B, TIMM13, TIMM17A, TIMM17B, TIMM21, TIMM22, TIMM23, TIMM23B, TIMM29,
TIMM44, TIMM50, TIMM8A, TIMM8B, TIMM9, TIMMDC1, TIMP1, TINF2, TIPARP, TIPE1, TIPIN, TJAP1, TJP1, TJP2, TJP3, TK1, TK2, TKFC, TKT, TLCD1, TLCD3B, TLCD4, TLCD4-RWDD3, TLCD5, TLE1,
TLE2, TLE3, TLE4, TLE5, TLE6, TLK1, TLK2, TLL1, TLN1, TLR5, TM2D1, TM2D2, TM2D3, TM4SF19, TM4SF19-AS1, TM4SF4, TM7SF2, TM7SF3, TM9SF1, TM9SF2, TM9SF3, TM9SF4, TMA16, TMA7, TMBIM4,
TMBIM6, TMC4, TMC5-AS1, TMC6, TMC8, TMCC1, TMCC1-DT, TMCC2, TMCO1, TMED1, TMED10, TMED2, TMED3, TMED4, TMED5, TMED8, TMED9, TMEFF2, TMEM100, TMEM102, TMEM106A, TMEM106B, TMEM106C, TMEM107, TMEM109-DT,
TMEM11, TMEM11-DT, TMEM114, TMEM116, TMEM117, TMEM120A, TMEM120B, TMEM121, TMEM121B, TMEM123, TMEM123-DT, TMEM125, TMEM126A, TMEM126B, TMEM127, TMEM128, TMEM129, TMEM131, TMEM131L, TMEM132A, TMEM132B, TMEM134, TMEM135, TMEM138, TMEM139,
TMEM140, TMEM141, TMEM143, TMEM144, TMEM145, TMEM147, TMEM147-AS1, TMEM14A, TMEM14B, TMEM14B-DT, TMEM14C, TMEM150A, TMEM158, TMEM161A, TMEM161B, TMEM161B-DT, TMEM164, TMEM165, TMEM167A, TMEM167B, TMEM168, TMEM169, TMEM170A, TMEM170B, TMEM175,
TMEM177, TMEM178A, TMEM178B, TMEM179, TMEM179B, TMEM18, TMEM18-DT, TMEM181, TMEM182, TMEM183A, TMEM184A, TMEM185A, TMEM186, TMEM187, TMEM191A, TMEM191C, TMEM192, TMEM198, TMEM198B, TMEM200A, TMEM200B, TMEM201, TMEM203, TMEM205, TMEM208,
TMEM209, TMEM214, TMEM217, TMEM218, TMEM219, TMEM222, TMEM223, TMEM229B, TMEM230, TMEM231, TMEM232, TMEM234, TMEM237, TMEM243, TMEM248, TMEM25, TMEM250, TMEM253, TMEM254, TMEM255A, TMEM255B, TMEM256, TMEM258, TMEM259, TMEM26,
TMEM26-AS1, TMEM263, TMEM263-DT, TMEM266, TMEM267, TMEM268, TMEM271, TMEM274P, TMEM30A-DT, TMEM33, TMEM38A, TMEM38B, TMEM39A, TMEM39B, TMEM41A, TMEM41B, TMEM43, TMEM44, TMEM45A, TMEM50A, TMEM50B, TMEM51, TMEM51-AS1, TMEM52, TMEM53,
TMEM59, TMEM59L, TMEM60, TMEM62, TMEM63A, TMEM63B, TMEM64, TMEM65, TMEM67, TMEM68, TMEM69, TMEM70, TMEM72-AS1, TMEM74B, TMEM79, TMEM80, TMEM82, TMEM87A, TMEM87B, TMEM8B, TMEM9, TMEM91, TMEM92, TMEM94, TMEM97,
TMEM9B, TMOD2, TMOD3, TMPO-AS1, TMPOP2, TMPPE, TMSB10, TMSB15B, TMSB4X, TMSB4XP4, TMT1A, TMTC1, TMTC2, TMTC3, TMTC4, TMUB1, TMUB2, TMX1, TMX2, TMX2-CTNND1, TMX3, TMX4, TNC, TNFAIP1, TNFAIP2,
TNFAIP3, TNFAIP8, TNFRSF10A, TNFRSF10A-DT, TNFRSF10B, TNFRSF10B-AS1, TNFRSF10C, TNFRSF10D, TNFRSF12A, TNFRSF14, TNFRSF19, TNFRSF1A, TNFRSF21, TNFRSF8, TNFSF10, TNFSF12, TNFSF12-TNFSF13, TNFSF13B, TNFSF4, TNFSF9, TNIK, TNIP1, TNIP2, TNK2, TNKS,
TNNC2, TNNT1, TNNT2, TNPO1, TNPO2, TNPO3, TNRC18, TNRC6A, TNRC6B, TNRC6C, TNS1, TNS1-AS1, TNS2, TNS2-AS1, TOB1, TOB1-AS1, TOB2, TOE1, TOGARAM1, TOGARAM2, TOLLIP, TOLLIP-DT, TOM1, TOM1L1, TOM1L2,
TOMM22, TOMM40, TOMM40L, TOMM5, TOMM6, TOMM7, TONSL, TOP1, TOP1MT, TOP2A, TOP2B, TOP3A, TOPBP1, TOPORS, TOR1A, TOR1AIP1, TOR1AIP2, TOR1B, TOR3A, TOR4A, TOX, TOX-DT, TOX2, TOX3, TOX4,
TP53, TP53BP1, TP53BP2, TP53I11, TP53I13, TP53I3, TP53INP1, TP53INP2, TP53TG1, TPBG, TPBGL, TPCN1, TPD52, TPD52L1, TPD52L2, TPGS1, TPGS2, TPH2, TPI1, TPI1P2, TPK1, TPM1, TPM2, TPM3, TPM3P9,
TPMT, TPO, TPP1, TPP2, TPPP3, TPR, TPRA1, TPRG1L, TPRN, TPRX1, TPSP2, TPST1, TPT1, TPTEP1, TPX2, TRA2A, TRA2B, TRABD, TRADD, TRAF2, TRAF3IP2, TRAF3IP2-AS1, TRAF3IP3, TRAF4, TRAF5,
TRAF7, TRAFD1, TRAIP, TRAJ27, TRAJ28, TRAK1, TRAK2, TRAM1, TRAM2, TRAM2-AS1, TRANK1, TRAP1, TRAPPC1, TRAPPC10, TRAPPC11, TRAPPC13, TRAPPC14, TRAPPC2, TRAPPC2B, TRAPPC2L, TRAPPC3, TRAPPC4, TRAPPC5, TRAPPC6A, TRAPPC6B,
TRAPPC8, TRAPPC9, TRBC2, TRBV12-2, TRBV25-1, TRBV5-6, TRBV8-1, TRCR1, TRDMT1, TRERF1, TREX1, TRGV7, TRHDE, TRIAP1, TRIB1, TRIB2, TRIB3, TRIM11, TRIM14, TRIM15, TRIM16, TRIM2, TRIM22, TRIM23, TRIM24,
TRIM25, TRIM27, TRIM28, TRIM3, TRIM32, TRIM33, TRIM34, TRIM35, TRIM36, TRIM37, TRIM38, TRIM39, TRIM4, TRIM40, TRIM41, TRIM44, TRIM45, TRIM46, TRIM47, TRIM52, TRIM56, TRIM59, TRIM59-IFT80, TRIM6, TRIM6-TRIM34,
TRIM62, TRIM65, TRIM66, TRIM67, TRIM71, TRIM8, TRIOBP, TRIP10, TRIP11, TRIP12, TRIP13, TRIP4, TRIP6, TRIQK, TRIR, TRIT1, TRMO, TRMT1, TRMT10A, TRMT10B, TRMT10C, TRMT112, TRMT13, TRMT1L, TRMT2A,
TRMT44, TRMT5, TRMT6, TRMT61A, TRMT61B, TRMU, TRNAU1AP, TRNT1, TRO, TROAP, TRPA1, TRPC1, TRPC3, TRPC4AP, TRPC6, TRPC7, TRPM2, TRPM3, TRPM4, TRPM6, TRPM7, TRPS1, TRPT1, TRPV2, TRRAP,
TRUB1, TRUB2, TSACC, TSC1, TSC2, TSC22D1, TSC22D2, TSC22D4, TSEN15, TSEN2, TSEN34, TSEN54, TSFM, TSG101, TSGA10, TSGA10IP, TSHZ1, TSHZ2, TSKU, TSKU-AS1, TSLIG1, TSLIG2, TSLIG3B, TSLIG3C, TSLP,
TSN, TSNARE1, TSNAX, TSNAX-DISC1, TSNAX-DT, TSNAXIP1, TSPAN10, TSPAN12, TSPAN13, TSPAN14, TSPAN17, TSPAN18, TSPAN19, TSPAN3, TSPAN31, TSPAN32, TSPAN33, TSPAN4, TSPAN5, TSPAN8, TSPAN9, TSPO, TSPOAP1, TSPOAP1-AS1, TSPY26P,
TSPYL2, TSPYL4, TSR1, TSR2, TSR3, TSSC4, TSSK3, TSSK6, TST, TSTD2, TTBK1, TTBK2, TTC12, TTC12-DT, TTC13, TTC14, TTC14-DT, TTC16, TTC19, TTC21A, TTC21B, TTC22, TTC23, TTC23L, TTC23L-AS1,
TTC27, TTC28, TTC28-AS1, TTC29, TTC3, TTC31, TTC32, TTC36-AS1, TTC38, TTC39A, TTC4, TTC41P, TTC5, TTC7A, TTC7B-AS1, TTC8, TTF1, TTF2, TTI1, TTI2, TTK, TTL, TTLL1, TTLL11, TTLL12,
TTLL13, TTLL3, TTLL4, TTLL5, TTLL6, TTLL7, TTLL9, TTN, TTPAL, TTYH2, TTYH3, TUB, TUBA1A, TUBA1B, TUBA1C, TUBA3FP, TUBA4A, TUBA8, TUBB, TUBB2A, TUBB2B, TUBB3, TUBB4B, TUBB6, TUBD1,
TUBE1, TUBG1, TUBG2, TUBGCP3, TUBGCP4, TUBGCP5, TUBGCP6, TUFM, TUFT1, TULP1, TULP3, TULP4, TUSC2, TUT4, TUT7, TVP23A, TVP23CP1, TWF1, TWF2-DT, TWNK, TWSG1, TXLNA, TXLNG, TXLNGY, TXN,
TXN2, TXNDC11, TXNDC12, TXNDC15, TXNDC16, TXNDC17, TXNDC5, TXNDC9, TXNIP, TXNL1, TXNL4A, TXNL4B, TXNRD1, TXNRD2, TYK2, TYMS, TYRO3, TYW1, TYW2, TYW3, TYW5, TZMP1, U2AF1L4, U2SURP, U2SURP-AS1,
U7, U95743.1, UACA, UAP1, UBA1, UBA2, UBA5, UBA52, UBA6, UBA6-DT, UBAC2, UBAC2-AS1, UBALD1, UBALD2, UBAP1L, UBAP2, UBAP2L, UBASH3A, UBASH3B, UBB, UBC, UBE2B, UBE2C, UBE2D2, UBE2D3,
UBE2D4, UBE2E1, UBE2E2, UBE2E2-DT, UBE2E3, UBE2F, UBE2F-SCLY, UBE2G1, UBE2G2, UBE2H, UBE2I, UBE2J2, UBE2K, UBE2L6, UBE2M, UBE2N, UBE2O, UBE2Q1, UBE2Q2, UBE2Q2P1, UBE2R2, UBE2S, UBE2T, UBE2V1, UBE2V1P4,
UBE2V2, UBE2W, UBE2Z, UBE3A, UBE3B, UBE3D, UBE4A, UBE4B, UBFD1, UBIAD1, UBL3, UBL5, UBL7, UBL7-DT, UBLCP1, UBN1, UBN2, UBOX5, UBP1, UBQLN1, UBQLN1-AS1, UBQLN4, UBR1, UBR2, UBR3,
UBR4, UBR5, UBR7, UBTD1, UBTD2, UBTF, UBXN1, UBXN10, UBXN10-AS1, UBXN11, UBXN2A, UBXN4, UBXN6, UBXN7, UBXN8, UCHL1, UCHL1-DT, UCHL3, UCHL5, UCK1, UCKL1, UCN, UCP2, UEVLD, UFC1,
UFD1, UFD1-AS1, UFM1, UFSP1, UFSP2, UGCG, UGDH, UGDH-AS1, UGGT1, UGGT2, UGP2, UGT3A1, UHMK1, UHRF1, UHRF2, UIMC1, ULBP1, ULBP2, ULBP3, ULK1, ULK2, ULK3, ULK4, UMAD1, UMODL1,
UNC119, UNC119B, UNC13A, UNC13C, UNC13D, UNC45A, UNC50, UNC5D, UNC79, UNC80, UNC93B1, UNG, UNKL, UNKL-AS1, UPF1, UPF2, UPF3B, UPK1B, UPK2, UPK3B, UPP1, UPP2, UPRT, UQCC1, UQCC2,
UQCC3, UQCC4, UQCC6, UQCR10, UQCR11, UQCRB-AS1, UQCRC2, UQCRFS1-DT, UQCRH, UQCRQ, URAHP, URB1, URB2, URGCP, URGCP-MRPS24, URM1, UROD, UROS, USB1, USE1, USF1, USF2, USF3, USH1G, USO1,
USP1, USP10, USP11, USP13, USP15, USP16, USP19, USP2, USP2-AS1, USP20, USP21, USP22, USP24, USP25, USP28, USP3, USP30, USP31, USP32, USP33, USP34-DT, USP35, USP36, USP37, USP38,
USP38-DT, USP39, USP4, USP40, USP42, USP43, USP44, USP45, USP47, USP48, USP49, USP5, USP51, USP53, USP54, USP6NL-AS1, USP7, USP7-AS1, USP8, USP9X, USPL1, UST, UTP11, UTP14A, UTP15,
UTP18, UTP20, UTP25, UTP3, UTP4, UTP6, UTRN, UTS2B, UTY, UVRAG, UVSSA, UXS1, UXT-AS1, VAC14, VAMP1, VAMP3, VAMP4, VAMP7, VAMP8, VANGL1, VANGL2, VAPA, VARS1, VASH2, VASN,
VASP, VAT1, Vault-3, VAV1, VAV2, VAV3, VAV3-AS1, VAX2, VCF1, VCF2, VCL, VCP, VCPIP1, VCPKMT, VDAC1, VDAC2, VDAC3, VDR, VEGFA, VEGFB, VEPH1, VEZF1, VEZT, VGF, VGLL3,
VGLL4, VHL, VILL, VIM, VIM-AS1, VIPAS39, VIPR1, VIRMA, VIRMA-DT, VKORC1, VKORC1L1, VLDLR, VLDLR-AS1, VMA12, VMA22, VMAC, VMP1, VOPP1, VPS11, VPS13A, VPS13A-AS1, VPS13B, VPS13B-DT, VPS13C, VPS13D,
VPS16, VPS25, VPS26A, VPS26B, VPS26C, VPS28, VPS29, VPS33A, VPS33B, VPS33B-DT, VPS35, VPS35L, VPS36, VPS37A, VPS37B, VPS37C, VPS37D, VPS39, VPS41, VPS45, VPS4A, VPS4B, VPS50, VPS51, VPS52,
VPS53, VPS54, VPS8, VPS9D1, VPS9D1-AS1, VRK1, VRK2, VRK3, VRTN, VSIG10, VSIG10L, VSIR, VSTM2A, VSTM4, VTA1, VTI1A, VTI1B, VTN, VTRNA1-1, VTRNA1-2, VTRNA1-3, VTRNA2-1, VWA1, VWA3A, VWA3B,
VWA5A, VWA5B2, VWA7, VWA8, VWA8-AS1, VWC2, VWC2L, VWDE, WAC, WAPL-DT, WARS1, WARS2, WARS2-AS1, WAS, WASF1, WASF2, WASHC2A, WASHC2C, WASHC2FP, WASHC5, WASL, WASL-DT, WBP1, WBP2, WBP4,
WDCP, WDFY1, WDFY3, WDHD1, WDPCP, WDR1, WDR11, WDR11-DT, WDR12, WDR13, WDR17, WDR18, WDR19, WDR20, WDR25, WDR26, WDR27, WDR3, WDR31, WDR33, WDR35, WDR35-DT, WDR36, WDR37, WDR38,
WDR4, WDR41, WDR43, WDR44, WDR45, WDR45B, WDR46, WDR47, WDR48, WDR5, WDR53, WDR54, WDR55, WDR59, WDR5B, WDR5B-DT, WDR6, WDR62, WDR7, WDR70, WDR73, WDR74, WDR75, WDR77, WDR81,
WDR82, WDR83, WDR83OS, WDR86, WDR86-AS1, WDR87, WDR89, WDR90, WDR91, WDR93, WDSUB1, WDTC1, WEE1, WEE2-AS1, WFDC3, WFIKKN1, WFS1, WHAMM, WHR1, WHRN, WIF1, WIPF1, WIPF2, WIPI1, WIZ,
WLS, WNK2, WNK3, WNT10B, WNT11, WNT2, WNT2B, WNT3, WNT5B, WNT6, WNT7A, WNT7B, WRAP53, WRAP73, WRNIP1, WSB2, WSCD1, WSCD2, WT1, WT1-AS, WTAP, WTIP, WWC1, WWC2-AS1, WWC2-AS2,
WWOX, WWP1-AS1, WWP2, WWTR1, WWTR1-AS1, XAB2, XBP1, XIAP, XIST, XKR4, XKR6, XKR7, XKR9, XKRX, XNDC1N, XPC, XPNPEP3, XPO1, XPO5, XPO6, XPO7, XPOT, XPOTP1, XRCC1, XRCC2,
XRCC3, XRCC4, XRCC5, XRCC6, XRN2, XRRA1, XTBD1, XXYLT1, XYLT1, XYLT2, YAE1, YAE1-DT, YAF2, YAP1, YARS1, YARS2, YBEY, YBX1, YBX1P7, YBX2, YBX3, YES1, YIF1A, YIPF1, YIPF3,
YIPF4, YIPF6, YIPF7, YJU2, YJU2B, YKT6, YLPM1, YME1L1, YOD1, YPEL1, YPEL2, YPEL3, YPEL3-DT, YPEL5, YRDC, YTHDC1, YTHDC2, YTHDF1, YTHDF2, YTHDF3, YWHAB, YWHAE, YWHAH, YWHAH-AS1, YWHAQ,
YWHAZ, YY1, YY1AP1, Y_RNA, Z82244.2, Z83851.1, Z93241.1, Z93930.2, Z94721.1, Z95114.4, Z97353.2, Z98747.1, Z98752.4, Z98884.1, Z99572.1, Z99758.1, Z99774.1, ZACN, ZAR1L, ZBBX, ZBED11, ZBED3, ZBED3-AS1, ZBED4, ZBED5,
ZBED5-AS1, ZBED6, ZBED8, ZBED8L, ZBTB1, ZBTB10, ZBTB11, ZBTB11-AS1, ZBTB14, ZBTB16, ZBTB17, ZBTB18, ZBTB2, ZBTB21, ZBTB22, ZBTB25, ZBTB26, ZBTB3, ZBTB34, ZBTB35, ZBTB37, ZBTB38, ZBTB39, ZBTB4, ZBTB41,
ZBTB42, ZBTB43, ZBTB44-DT, ZBTB45, ZBTB46, ZBTB49, ZBTB5, ZBTB6, ZBTB7C, ZBTB8A, ZBTB8B, ZBTB9, ZC2HC1A, ZC2HC1C, ZC3H10, ZC3H12A, ZC3H12D, ZC3H13, ZC3H14, ZC3H15, ZC3H18, ZC3H3, ZC3H4, ZC3H6, ZC3H7A,
ZC3H7B, ZC3H8, ZC3HAV1, ZC3HC1, ZCCHC14, ZCCHC17, ZCCHC2, ZCCHC24, ZCCHC4, ZCCHC7, ZCCHC8, ZCCHC9, ZCRB1, ZCWPW1, ZCWPW2, ZDHHC1, ZDHHC12, ZDHHC15, ZDHHC16, ZDHHC17, ZDHHC18, ZDHHC22, ZDHHC23, ZDHHC24, ZDHHC3,
ZDHHC4, ZDHHC5, ZDHHC6, ZDHHC7, ZDHHC8, ZDHHC8BP, ZDHHC9, ZEB1, ZEB1-AS1, ZEB2, ZEB2-AS1, ZER1, ZFAND1, ZFAND2A, ZFAND2A-DT, ZFAND2B, ZFAND3, ZFAND3-DT, ZFAND4, ZFAND5, ZFAND6, ZFAS1, ZFAT, ZFC3H1, ZFHX2,
ZFHX3, ZFHX3-AS1, ZFHX4, ZFP1, ZFP28, ZFP28-DT, ZFP30, ZFP36, ZFP36L1, ZFP36L2, ZFP37, ZFP41, ZFP62, ZFP64, ZFP69, ZFP69B, ZFP82, ZFP90, ZFP91, ZFPL1, ZFPM1, ZFPM2, ZFR, ZFTA, ZFTRAF1,
ZFX, ZFX-AS1, ZFYVE1, ZFYVE16, ZFYVE19, ZFYVE21, ZFYVE26, ZFYVE28, ZFYVE9, ZGPAT, ZGRF1, ZHX1, ZHX1-C8orf76, ZHX3, ZIC1, ZIC2, ZIC3, ZIC4, ZIK1, ZKSCAN1, ZKSCAN2, ZKSCAN2-DT, ZKSCAN4, ZKSCAN5, ZKSCAN7,
ZKSCAN8, ZMAT2, ZMAT3, ZMAT5, ZMIZ1, ZMIZ1-AS1, ZMIZ2, ZMPSTE24, ZMYM1, ZMYM2, ZMYM3, ZMYM4, ZMYM5, ZMYM6, ZMYND10, ZMYND12, ZMYND19, ZMYND8, ZNF10, ZNF100, ZNF106, ZNF107, ZNF114, ZNF12, ZNF132,
ZNF133, ZNF134, ZNF136, ZNF138, ZNF14, ZNF140, ZNF141, ZNF142, ZNF143, ZNF143-AS1, ZNF146, ZNF148, ZNF155, ZNF16, ZNF160, ZNF165, ZNF17, ZNF174, ZNF175, ZNF18, ZNF180, ZNF181, ZNF182, ZNF184, ZNF189,
ZNF19, ZNF195, ZNF2, ZNF20, ZNF200, ZNF202, ZNF205, ZNF207, ZNF211, ZNF212, ZNF213, ZNF213-AS1, ZNF214, ZNF217, ZNF219, ZNF22-AS1, ZNF221, ZNF222, ZNF224, ZNF225, ZNF225-AS1, ZNF226, ZNF227, ZNF229, ZNF23,
ZNF232, ZNF235, ZNF236, ZNF236-DT, ZNF239, ZNF24, ZNF248, ZNF250, ZNF251, ZNF252P, ZNF252P-AS1, ZNF253, ZNF254, ZNF256, ZNF257, ZNF26, ZNF260, ZNF263, ZNF264, ZNF266, ZNF267, ZNF268, ZNF271P, ZNF273, ZNF274,
ZNF276, ZNF277, ZNF28, ZNF280B, ZNF280D, ZNF283, ZNF284, ZNF286B, ZNF292, ZNF295-AS1, ZNF3, ZNF30, ZNF300, ZNF302, ZNF304, ZNF316, ZNF317, ZNF319, ZNF32, ZNF320, ZNF321P, ZNF322, ZNF324, ZNF324B, ZNF326,
ZNF329, ZNF331, ZNF335, ZNF337-AS1, ZNF33A, ZNF33B, ZNF34, ZNF341-AS1, ZNF343, ZNF345, ZNF346, ZNF347, ZNF35, ZNF350, ZNF354A, ZNF354B, ZNF367, ZNF37BP, ZNF383, ZNF384, ZNF385A, ZNF385B, ZNF385C, ZNF385D, ZNF391,
ZNF394, ZNF395, ZNF396, ZNF397, ZNF398, ZNF407, ZNF407-AS1, ZNF408, ZNF41, ZNF416, ZNF417, ZNF418, ZNF419, ZNF420, ZNF423, ZNF425, ZNF426, ZNF426-DT, ZNF428, ZNF429, ZNF43, ZNF430, ZNF431, ZNF432, ZNF433,
ZNF433-AS1, ZNF436, ZNF436-AS1, ZNF438, ZNF44, ZNF440, ZNF441, ZNF442, ZNF443, ZNF444, ZNF445, ZNF446, ZNF45, ZNF451, ZNF460, ZNF460-AS1, ZNF462, ZNF467, ZNF468, ZNF470, ZNF470-DT, ZNF471, ZNF473, ZNF473-AS1, ZNF48,
ZNF480, ZNF484, ZNF485, ZNF487, ZNF488, ZNF490, ZNF491, ZNF493, ZNF496, ZNF497, ZNF500, ZNF503, ZNF503-AS1, ZNF503-AS2, ZNF510, ZNF511, ZNF512, ZNF512B, ZNF514, ZNF516, ZNF516-AS1, ZNF517, ZNF518A, ZNF521, ZNF524,
ZNF525, ZNF526, ZNF529, ZNF529-AS1, ZNF530, ZNF540, ZNF542P, ZNF543, ZNF544, ZNF546, ZNF547, ZNF548, ZNF550, ZNF551, ZNF555, ZNF557, ZNF559, ZNF559-ZNF177, ZNF561, ZNF561-AS1, ZNF562, ZNF563, ZNF564, ZNF565, ZNF566,
ZNF566-AS1, ZNF567, ZNF568, ZNF569, ZNF56P, ZNF57, ZNF570, ZNF571, ZNF571-AS1, ZNF573, ZNF574, ZNF575, ZNF576, ZNF577, ZNF579, ZNF580, ZNF581, ZNF582, ZNF582-DT, ZNF583, ZNF584, ZNF585A, ZNF585B, ZNF586, ZNF587,
ZNF587B, ZNF589, ZNF592, ZNF593, ZNF594, ZNF594-DT, ZNF595, ZNF597, ZNF598, ZNF600, ZNF605, ZNF606, ZNF606-AS1, ZNF607, ZNF610, ZNF611, ZNF614, ZNF615, ZNF616, ZNF619, ZNF620, ZNF621, ZNF622, ZNF625, ZNF627,
ZNF628, ZNF629, ZNF630, ZNF638, ZNF639, ZNF641, ZNF644, ZNF646, ZNF649, ZNF649-AS1, ZNF652, ZNF652-AS1, ZNF653, ZNF654, ZNF655, ZNF66, ZNF664, ZNF667, ZNF667-AS1, ZNF668, ZNF669, ZNF670, ZNF670-ZNF695, ZNF671, ZNF672,
ZNF674, ZNF675, ZNF677, ZNF678, ZNF680, ZNF681, ZNF682, ZNF684, ZNF687, ZNF687-AS1, ZNF688, ZNF689, ZNF69, ZNF691, ZNF691-DT, ZNF695, ZNF696, ZNF697, ZNF699, ZNF7, ZNF70, ZNF700, ZNF701, ZNF702P, ZNF703,
ZNF704, ZNF706, ZNF708, ZNF709, ZNF710, ZNF713, ZNF714, ZNF721, ZNF726, ZNF730, ZNF732, ZNF736, ZNF74, ZNF740, ZNF746, ZNF747, ZNF747-DT, ZNF749, ZNF75A, ZNF75D, ZNF76, ZNF761, ZNF763, ZNF764, ZNF765,
ZNF767P, ZNF768, ZNF77, ZNF770, ZNF771, ZNF774, ZNF775, ZNF775-AS1, ZNF776, ZNF777, ZNF778, ZNF778-DT, ZNF780A, ZNF780B, ZNF781, ZNF782, ZNF783, ZNF784, ZNF785, ZNF786, ZNF787, ZNF789, ZNF79, ZNF790, ZNF790-AS1,
ZNF791, ZNF792, ZNF793, ZNF793-AS1, ZNF799, ZNF8, ZNF8-ERVK3-1, ZNF800, ZNF804B, ZNF805, ZNF808, ZNF81, ZNF813, ZNF814, ZNF818P, ZNF821, ZNF823, ZNF826P, ZNF827, ZNF829, ZNF83, ZNF830, ZNF831, ZNF833P, ZNF836,
ZNF837, ZNF839, ZNF841, ZNF843, ZNF844, ZNF845, ZNF85, ZNF850-DT, ZNF852, ZNF860, ZNF862, ZNF865, ZNF875, ZNF876P, ZNF878, ZNF880, ZNF891, ZNF90, ZNF92, ZNFX1, ZNHIT1, ZNHIT2, ZNHIT3, ZNHIT6, ZNRD2,
ZNRF1, ZNRF2, ZNRF3, ZNRF3-AS1, ZP1, ZP3, ZPBP, ZPR1, ZRANB2, ZRANB2-DT, ZRANB3, ZRSR2, ZSCAN10, ZSCAN12, ZSCAN16, ZSCAN18, ZSCAN2, ZSCAN22, ZSCAN23, ZSCAN25, ZSCAN26, ZSCAN29, ZSCAN30, ZSCAN31, ZSCAN32,
ZSCAN5A, ZSCAN5A-AS1, ZSWIM1, ZSWIM2, ZSWIM3, ZSWIM4, ZSWIM5, ZSWIM6, ZSWIM7, ZSWIM8, ZSWIM9, ZUP1, ZWILCH, ZWINT, ZXDC, ZYG11A, ZYX, ZZEF1, ZZZ3
